# BSX (brain specific homeobox)

Organism: Homo sapiens
Source: ChEA3 tissue library, endocrine glands
Content: genes co-expressed with the factor in samples of this tissue

Co-expressed genes (300):
PHB1P17, Z98941.1, COTL1P1, POLR2LP1, RP11-1236K1.11, RP11-1079J22.1, RP11-843B15.1, CTC-394G3.1, OR56A1, AC010184.1, AC115283.1, MTCYBP11, RP11-234P3.2, TMEM97P2, RP11-578C11.2, IGLVI-63, MTCO1P44, MTATP6P29, RP11-51C14.1, RP11-189G24.2, KRTAP13-4, AC112719.1, OFD1P11Y, OR2AH1P, MTRNR2L9,
OR52K2, RP11-925D8.3, FAM90A22, RP11-767C6.1, BMP6P1, KRTAP8-2P, XXBAC-BPG111L9.11, OR51G1, RP11-191H23.1, SNRPGP17, RP3-433G13.1, RP11-408E5.6, RESP18, AC009477.7, AC074338.5, RP11-797H7.6, ABITRAMP1, CYP3A52P, RP11-184C23.1, RP11-130N24.2, Z95114.7, RP11-60C6.6, RP11-10A14.8, AC093166.2, KRTAP13-2,
VN1R68P, RP11-517B11.6, RP11-104D21.1, MTCO1P49, AC006026.12, OR4D2, IGLVIV-66-1, AC009518.3, RP4-724P12.2, RP11-63N3.2, RP11-403N16.5, RP11-113D6.9, RP11-313I2.8, RP3-450M14.1, FAM166AP9, FAM197Y1P, WBP2P1, ARL2BPP6, ABC9-43961700F1.1, CTB-147N14.7, FXYD6P3, OPN1MW2, OR6C64P, RP11-143E21.1, RP11-432M8.15,
RP11-646E18.3, TPRX1P1, RP11-419N10.6, RP11-505K1.1, CRYGA, OR5M9, MTCO3P1, OR4C48P, RP11-1267H10.1, BRWD1P1, OR4A3P, RP11-313I2.13, IQCF6, RP3-393B19.1, RP11-305F5.2, RP4-639J15.2, MTND1P31, RP11-75A5.1, RPS21P8, KRTAP13-6P, HNRNPRP2, KRTAP19-2, OR4R3P, RP11-144A16.5, RP11-163O19.1,
RP11-29A2.1, RP13-146A14.1, UBTFL10, RP3-364H10.1, TRIM60P16, OR4A42P, RPLP0P1, RP11-157E21.2, GS1-383H3.6, FTHL17, OR8J1, RP11-626I20.2, CTC-360J11.5, RP11-493E3.2, DUTP5, AC098817.5, RP11-598F17.2, UBE2V1P4, AC005741.2, AC138647.1, RP11-179H18.8, KRTAP13-1, RP1-32I10.11, OR4T1P, B3GNT2P1,
OR4R2P, RP11-304C16.2, MTND4LP18, RP11-149P14.1, MTND1P26, KRT16P5, RP11-107P7.1, RP11-17M15.4, H2BW1, AC092162.2, TRMT112P4, RP11-227H4.1, RP11-101E5.2, RP11-20E23.1, RP11-266I3.8, RP11-5P18.3, ABHD17AP8, CLUHP11, AC104698.2, RP11-32B5.5, OR5BN2P, AC011225.1, OR2AQ1P, RP1-209B9.2, RP11-753E22.2,
RP11-758H6.1, RP5-884M20.4, RPL37P21, RP11-715L17.1, RP11-267C16.2, OR6C71P, UBL5P1, RP11-44I10.5, CTD-2533K21.3, AC236040.1, OR5AS1, VN1R70P, EIF4EBP2P1, RP11-441A11.1, OR4C10P, OR6C70, RP11-134C1.1, ZDHHC20P3, RP11-272J7.6, RP11-43A1.1, AC132479.4, DEFA9P, DEFB133, FAM8A3P, MGAT2P1,
RP11-489M13.2, RP11-989E6.1, RPL39P25, WARS2P1, ENPP7P13, RP11-782E2.2, PCNPP2, RP11-432M8.3, AC074290.1, RP4-775C13.2, GS1-410F4.5, IMMP1LP2, OR51H2P, TP53TG3HP, RP11-960H2.2, SIGLEC27P, GRAMD4P4, OR4S1, CTD-2336O2.2, RP3-468B3.4, TMEM183AP1, ZDHHC20P2, OR4K16P, RP11-432M8.2, RP1-43O17.1,
AC005777.3, RP11-217F16.1, RP11-212J19.1, RP11-135M8__A.1, RP11-268I9.4, RP11-359P14.3, RP11-480G7.3, RP11-769N21.2, TRDJ1, MGAT2P2, REREP2Y, RP11-775E10.1, RP11-154D9.1, HNRNPDLP3, RP11-224P11.1, OFD1P8Y, AC009965.1, AC092570.1, SYF2P1, HMGB3P16, RP11-12P19.2, RP11-347H15.6, RP11-116O11.2, BRK1P2, CHEK2P3,
PRR20FP, RAB28P1, RP1-81D8.6, DEFB108A, OR5L1, AP000350.7, KRTAP3-4P, PIGFP3, RP11-248B24.5, TXNP7, ARL2BPP7, CTD-2027G2.1, DYNLL1P5, MRPS36P3, PTMAP6, RP11-132E11.3, RP11-380I20.2, RP11-390F10.3, RP11-432L12.1, RPS26P24, AC009237.6, OTX2P1, FTLP19, AC006328.9, CH17-223I5.1,
CLUHP2, GU182343.7, IGKV2D-19, IGLVVII-41-1, RP1-20I3.3, RP11-485B17.9, RP11-693I21.1, RP11-73B8.3, AC002523.1, KRTAP23-1, ARAFP2, RP11-161P17.2, SIGLEC21P, SIGLEC28P, AE000659.41, LL22NC03-23C6.15, MAGEA9, RP1-90J20.10, RP11-471J7.1, RP5-1077B9.5, TOMM22P2, COX6CP6, RP11-341G2.3, ABC12-47043100G14.2, ABC8-43014700C16.1,
ABHD17AP7, AC005042.1, AC005626.3, AC005794.1, AC006070.12, AC006133.3, AC006160.8, AC006328.1, AC006335.10, AC006335.6, AC006366.3, AC006390.4, AC006445.1, AC006499.9, AC006989.2, AC007115.3, AC007322.1, AC007322.5, AC007322.7, AC007742.3, AC007967.2, AC007967.4, AC008622.1, AC008641.1, AC008834.2
